# maculopathy

Organism: Homo sapiens
Source: Harmonizome dataset GeneRIF Biological Term Annotations
Set type: biological term
Association: gene-biological term associations from literature-supported statements describing functions of genes
Measurement: association by literature curation

Genes (18):
ABCA4, AIPL1, AKR1B1, APOB, APOE, ARMS2, BEST1, C3, CERKL, CFH, CNGB3, GSS, HTRA1, MMP2, PLEKHA1, PRDX3, PRPH2, SELE
